glycerol-3-phosphate biosynthetic process
Drosophila melanogaster, Gene Ontology annotations

The chemical reactions and pathways resulting in the formation of glycerol-3-phosphate, a phosphoric monoester of glycerol.

Identifier: GO:0046167
Synonyms: glycerol-3-phosphate anabolism; glycerol-3-phosphate biosynthesis; glycerol-3-phosphate formation; glycerol-3-phosphate synthesis
Parent terms: is a glycerol-3-phosphate metabolic process; is a organophosphate biosynthetic process; is a carbohydrate derivative biosynthetic process
Aspect: biological process
Evidence codes: IBA biological aspect of ancestor; IMP mutant phenotype; ISS sequence or structural similarity

Genes annotated directly (4):
- CG1271 (uncharacterized protein): involved in, IBA
- Gk1 (Glycerol kinase 1): involved in, IMP PMID:22427807; IBA; ISS PMID:16545593
- Gk2 (Glycerol kinase 2): involved in, IMP PMID:22427807; IBA; ISS PMID:16545593
- Gpdh1 (Glycerol-3-phosphate dehydrogenase 1): involved in, IMP PMID:31399469; IMP PMID:35536221
